Cell type: Fibroblast, Epidermis
Species: Homo sapiens
Database: CellMarker 2.0
Cell Ontology: CL:0000057
Papers: Single-cell transcriptome profiling of an adult human cell atlas of 15 major organs. Genome biology 2020 (PMID 33287869) | Interrogation of RDEB Epidermal Allografts after BMT Reveals Coexpression of Collagen VII and Keratin 16 with Proinflammatory Immune Cells and Fibroblasts. The Journal of investigative dermatology 2022 (PMID 35304249)
Tissue: Epidermis
Condition: normal

Marker genes (4):
- ACTA2 (actin alpha 2, smooth muscle): review (PMID 33287869)
- COCH (cochlin): review (PMID 33287869)
- COL1A1 (collagen type I alpha 1 chain): experiment (PMID 35304249)
- MMP2 (matrix metallopeptidase 2): review (PMID 33287869)
